# cytoplasmic side of endoplasmic reticulum membrane

Organism: Arabidopsis thaliana
Source: Gene Ontology annotations
Aspect: cellular component
Evidence codes: IBA biological aspect of ancestor; IDA direct assay

The leaflet of the endoplasmic reticulum membrane that faces the cytoplasm, including any protein embedded in, attached to, or peripherally associated with it.

Genes annotated directly (6):
- BTI2 (VIRB2-interacting protein 2): located in, IDA PMID:20424177
- RTNLB3 (Reticulan like protein B3): located in, IDA PMID:20424177
- G6PD5 (glucose-6-phosphate dehydrogenase 5): is active in, IDA PMID:36119606
- BTI3 (VIRB2-interacting protein 3): located in, IDA PMID:20424177
- BTI1 (VIRB2-interacting protein 1): located in, IDA PMID:20424177
- RTNLB13 (Reticulan like protein B13): located in, IDA PMID:20424177

Genes annotated directly: is active in, IBA (6):
- SPPL2 (SIGNAL PEPTIDE PEPTIDASE-LIKE 2)
- SPPL1 (SIGNAL PEPTIDE PEPTIDASE-LIKE 1)
- SPPL3 (SIGNAL PEPTIDE PEPTIDASE-LIKE 3)
- SPPL4 (SIGNAL PEPTIDE PEPTIDASE-LIKE 4)
- SPPL5 (SIGNAL PEPTIDE PEPTIDASE-LIKE 5)
- SPP

Identifier: GO:0098554
Parent terms: is a cytoplasmic side of membrane; part of endoplasmic reticulum membrane
